# Abnormal DNA Repair MP:0008058

Organism: Mus musculus
Source: Enrichr library MGI Mammalian Phenotype Level 4 2024
Set type: genes associated with a phenotype
Resource: http://www.informatics.jax.org/

Genes (47):
- Aplf (aprataxin and PNKP like factor)
- Aptx (aprataxin)
- Arhgap1 (Rho GTPase activating protein 1)
- Atad5 (ATPase family, AAA domain containing 5)
- Atm (ataxia telangiectasia mutated)
- Babam2 (BRISC and BRCA1 A complex member 2)
- Brca2 (breast cancer 2, early onset)
- Cdc14b (CDC14 cell division cycle 14B)
- Chd2 (chromodomain helicase DNA binding protein 2)
- Clspn (claspin)
- Cops5 (COP9 signalosome subunit 5)
- Ctc1 (CTS telomere maintenance complex component 1)
- Cul4a (cullin 4A)
- Dkc1 (dyskeratosis congenita 1, dyskerin)
- Ercc1 (excision repair cross-complementing rodent repair deficiency, complementation group 1)
- Ercc2 (excision repair cross-complementing rodent repair deficiency, complementation group 2)
- Ercc4 (excision repair cross-complementing rodent repair deficiency, complementation group 4)
- Ercc8 (excision repaiross-complementing rodent repair deficiency, complementation group 8)
- Fam120b (family with sequence similarity 120, member B)
- Fan1 (FANCD2/FANCI-associated nuclease 1)
- Fen1 (flap structure specific endonuclease 1)
- Hdac8 (histone deacetylase 8)
- Hnrnpa3 (heterogeneous nuclear ribonucleoprotein A3)
- Hormad1 (HORMA domain containing 1)
- Hsf2bp (heat shock transcription factor 2 binding protein)
- Rif1 (replication timing regulatory factor 1)
- Irf1 (interferon regulatory factor 1)
- Lig4 (ligase IV, DNA, ATP-dependent)
- Mcc (mutated in colorectal cancers)
- Neil3 (nei like 3 (E. coli))
- Nipbl (NIPBL cohesin loading factor)
- Ogg1 (8-oxoguanine DNA-glycosylase 1)
- Parp1 (poly (ADP-ribose) polymerase family, member 1)
- Parp2 (poly (ADP-ribose) polymerase family, member 2)
- Paxip1 (PAX interacting (with transcription-activation domain) protein 1)
- Pms2 (PMS1 homolog2, mismatch repair system component)
- Pnkp (polynucleotide kinase 3'- phosphatase)
- Pnp (purine-nucleoside phosphorylase)
- Prkdc (protein kinase, DNA activated, catalytic polypeptide)
- Sirt1 (sirtuin 1)
- Tdp1 (tyrosyl-DNA phosphodiesterase 1)
- Polk (polymerase (DNA directed), kappa)
- Trip13 (thyroid hormone receptor interactor 13)
- Trp53bp1 (transformation related protein 53 binding protein 1)
- Tsnax (translin-associated factor X)
- Vcp (valosin containing protein)
- Xrcc4 (X-ray repair complementing 4)
